hoxc10
Homo sapiens, Harmonizome dataset GeneRIF Biological Term Annotations

homeobox C10. This gene belongs to the homeobox family of genes. The homeobox genes encode a highly conserved family of transcription factors that play an important role in morphogenesis in all multicellular organisms. Mammals possess four similar homeobox gene clusters, HOXA, HOXB, HOXC and HOXD, which are located on different chromosomes and consist of 9 to 11 genes arranged in tandem. This gene is one of several homeobox HOXC genes located in a cluster on chromosome 12. The protein level is controlled during cell differentiation and proliferation, which may indicate this protein has a role in origin activation. [provided by RefSeq, Jul 2008] (NCBI Entrez Gene Database, 3226)

Set type: biological term
Association: gene-biological term associations from literature-supported statements describing functions of genes
Measurement: association by literature curation

Genes (2):
- HOXC10 (homeobox C10)
- CDC27 (cell division cycle 27)
